# A2-type glycerophospholipase activity

Organism: Mus musculus
Source: Gene Ontology annotations
Aspect: molecular function
Evidence codes: EXP inferred from experiment; IBA biological aspect of ancestor; IDA direct assay; IEA electronic annotation; IMP mutant phenotype; ISO sequence orthology; ISS sequence or structural similarity

A glycerophospholipase activity that cleaves the fatty acid attached to the sn-2 position of the glycerol group of a glycerophospholipid. Substrates include phosphatidylcholine, phosphatidylethanolamine, choline plasmalogen and phosphatides.

Genes annotated directly (33):
- Proca1 (protein interacting with cyclin A1): enables, IEA
- Plaat3 (phospholipase A and acyltransferase 3): enables, IDA PMID:18614531; IDA PMID:19047760; EXP PMID:19136964; IDA PMID:22134920; 3 more
- Pla2g2c (phospholipase A2, group IIC): enables, IEA; IBA; ISO PMID:8083202
- Pla2g12a (phospholipase A2, group XIIA): enables, IDA PMID:11278438; IEA; IBA
- Plaat5 (phospholipase A and acyltransferase 5): enables, EXP PMID:19000777; IEA; ISS; IBA; 1 more
- Pla2g2d (phospholipase A2, group IID): enables, IDA PMID:10531313; IDA PMID:23690440; IEA; IBA; 1 more
- Pla2g4b (phospholipase A2, group IVB (cytosolic)): enables, IDA (occurs in fibroblast) PMID:17293613; EXP PMID:20705608; IEA; IBA; 1 more
- Pla2g4d (phospholipase A2, group IVD): enables, IDA PMID:15866882; IEA; ISS; IBA; 1 more
- Pla2g15 (phospholipase A2, group XV): enables, IDA PMID:11790796; IDA PMID:16837646; IDA PMID:17626977; IEA; 2 more
- Pla2g4c (phospholipase A2, group IVC (cytosolic, calcium-independent)): enables, IEA; ISS; IBA; ISO
- Pla2g10 (phospholipase A2, group X): enables, EXP PMID:10531313; IDA PMID:12359733; IEA; IBA; 1 more
- Pnpla2 (patatin-like phospholipase domain containing 2): enables, IEA; ISS; ISO
- Prdx6 (peroxiredoxin 6): enables, IMP PMID:26830860; IEA; ISO
- Pla2g2f (phospholipase A2, group IIF): enables, EXP PMID:11877435; IDA PMID:16931517; IEA; ISS; 2 more
- Prdx6b (peroxiredoxin 6B): enables, IEA; ISO
- Pla2g12b (phospholipase A2, group XIIB): enables, IEA
- Pla2g2e (phospholipase A2, group IIE): enables, IDA PMID:10531313; IEA; ISS; IBA; 1 more
- Pnpla8 (patatin-like phospholipase domain containing 8): enables, IMP PMID:28442572; ISS; IBA; IEA; 1 more
- Pgap6 (post-glycosylphosphatidylinositol attachment to proteins 6): enables, IEA; ISS
- Pla2g4e (phospholipase A2, group IVE): enables, IDA PMID:15866882; IEA; IBA
- Pla2g1b (phospholipase A2, group IB, pancreas): enables, IDA PMID:10531313; IEA; ISS; IBA; 1 more
- Lcat (lecithin cholesterol acyltransferase): enables, ISO; IEA
- Pla2g5 (phospholipase A2, group V): enables, IDA PMID:11830583; EXP PMID:14962950; IEA; ISS; 2 more
- Plb1 (phospholipase B1): enables, IEA; ISS; IBA; ISO
- Oc90 (otoconin 90): enables, IBA
- Abhd3 (abhydrolase domain containing 3): enables, EXP PMID:21926997; IEA; ISS; IBA; 1 more
- Plaat1 (phospholipase A and acyltransferase 1): enables, EXP PMID:21880860; IEA; ISS; IBA; 1 more
- Pla2g6 (phospholipase A2, group VI): enables, IMP PMID:17895289; IMP PMID:18937505; IEA; ISS; 2 more
- Pla2g4f (phospholipase A2, group IVF): enables, IDA PMID:15866882; IDA (occurs in fibroblast) PMID:17293613; IEA; IBA; 1 more
- Pnpla3 (patatin-like phospholipase domain containing 3): enables, IEA; ISS; ISO
- Pla2g4a (phospholipase A2, group IVA (cytosolic, calcium-dependent)): enables, IDA PMID:10946309; EXP PMID:1904318; IEA; ISS; 2 more
- Pla2g7 (phospholipase A2, group VII (platelet-activating factor acetylhydrolase, plasma)): enables, ISS; IEA; ISO
- Pla2g3 (phospholipase A2, group III): enables, IMP PMID:23624557; IEA; ISS; ISO

Identifier: GO:0004623
Synonyms: phospholipase A2 activity
Parent terms: is a glycerophospholipase activity; is a carboxylic ester hydrolase activity
